Disease: familial isolated hypoparathyroidism 2
Species: Mus musculus
Database: Alliance of Genome Resources disease annotations
Description: A familial isolated hypoparathyroidism that has material basis in homozygous mutation in the glial cells missing transcription factor-2 GCM2 gene on chromosome 6p24. Some patients have been reported with heterozygous mutations in the GCM2 gene.
Identifier: DOID:0061151
Synonyms: FIH2
Parent terms: is a autosomal dominant disease; is a autosomal recessive disease; is a familial isolated hypoparathyroidism
Evidence codes: IEA electronic annotation

Associated genes (1):
- Gcm2 (glial cells missing homolog 2): implicated via orthology, IEA based on GCM2 (Hsa)
